Organism: Homo sapiens
Source: Enrichr library Rare Diseases AutoRIF ARCHS4 Predictions
Set type: genes associated with a disease
Resource: https://amp.pharm.mssm.edu/geneshot/

Genes (200):
IL13RA1, CD163, DRAM1, SERPINA1, DPP7, KIFC3, HPX, ARHGAP31, SLC66A2, TOLLIP, IER3, FTH1, CREG1, ICAM1, CST3, VTN, PLEKHM2, TJP2, TMEM176A, STAB1, MAN2B1, MAT1A, TIMP2, GRINA, FCGRT,
FGB, TRIP10, ALDH4A1, RRBP1, PSAP, PLXND1, FURIN, CAPG, TGOLN2, GNS, SPHK1, CXCL16, ZC3H12A, NR1H3, GPR84, MGLL, H6PD, ARHGEF10L, GAA, AGPAT3, APOC4-APOC2, TNS3, MGAT1, MGAT4B, CD14,
CTSL, TBC1D2B, CD81, MAPKAPK2, TPP1, PC, OAF, MSC, ABHD12, HNMT, RNASE1, C1QC, OGFR, PNPLA6, RAB7B, SRC, AGPAT2, ARHGEF11, HTRA1, LAMP1, GLUD1, SIGLEC1, CAPNS1, CHMP4B, PLD3,
CEBPB, SIRPA, CRYL1, MMP19, C1QA, ZDHHC5, C1R, C1S, ACAA1, SRXN1, SLCO2B1, FAM20C, CYP27A1, TLN1, ARSA, TOM1, SDS, TMEM127, TSPAN4, SQSTM1, CTSZ, PXDC1, AMPD3, CFB, LILRB5,
NBL1, CSF1R, GM2A, SLC38A10, TICAM1, TBC1D9B, ACADVL, SNX9, SLC36A1, SLC43A2, ACP5, NPC2, NDST1, CTSA, CD63, APOC1, PDXK, PILRA, CEBPA, PLAUR, CTSB, ALDH2, TPCN1, PFKFB3, ENG,
TYMP, TMEM176B, CLCN7, ATRN, TFE3, LILRB4, GRN, RP11-295K3.1, NPL, FTL, FLVCR2, RNH1, INF2, C4A, LRP10, SDF4, CD68, EMILIN2, METRNL, USF2, CLPTM1, ABR, EHD1, PLEKHO2, EPHX1,
MMP14, TNIP1, ABCD1, SPSB1, ANPEP, RAB20, VSIG4, RAB5C, SELENOP, NAGLU, ARL8A, CD151, SBNO2, IFNGR2, ANG, CTSD, NAPA, TNFRSF1A, C2, BOK, LRP1, TMEM63B, RASSF4, IFI30, NUCB1,
SEC16B, ACP2, BCL3, SLC15A3, RXRA, OSGIN1, MAOB, SLC16A3, TMEM37, SQOR, ACSM5, ANXA11, ACSL1, MVP, MINK1, HEXB, HMOX1, NINJ1, PPARD, RNF19B, MOB3C, PEPD, GSN, LGMN, TMBIM1

Gene set: Amyloid neuropathy
